Transcription factor: EEA1 (early endosome antigen 1)
Species: Homo sapiens
Database: ChEA3 tissue library, endocrine glands
Content: genes co-expressed with the factor in samples of this tissue

Co-expressed genes (300):
REST, PIK3CA, ERBIN, OTUD4, SKIC3, ATE1, FASTKD2, TRIM37, SEC23IP, USP25, ZNF143, TRIO, CAMSAP2, LRPPRC, ANKRD28, CSNK1G3, GCN1, RAB3GAP2, SCYL2, CLTC, PRKD3, HCFC2, SOCS6, MTX3, SLC36A4,
USP32, WASHC4, TUT7, RIMOC1, FAF2, QSER1, FERRY3, JMJD1C, MTRR, TBK1, WDFY1, ZBTB38, SUCO, XRN2, DCAF1, RAB22A, ZFP91, ZC3H11A, TCF12, CEP350, DNAJC13, ARCN1, DIS3, CDC73, SMARCAD1,
USP9X, AHCTF1, PRRC2C, ENTPD4, USP47, SP1, ATAD1, FAM135A, TRAPPC10, ZFR, LEPR, ANKRD17, RIF1, ARFGEF2, ICE1, ZMYM1, ATP11B, CLPB, RHOT1, PRDM10, CLINT1, USP24, DPP8, BPNT2, CUL4B,
CPSF6, WAPL, AL109923.1, SART3, FAM199X, BTAF1, RPS6KC1, FRS2, VPS13B, MED1, TPR, NSMAF, UHMK1, BCLAF1, ADAM9, KTN1, RALGAPB, ASCC3, FANCM, LMAN1, SDAD1, HNRNPA1P49, NCKAP1, POLR2B, EDEM3,
TM9SF3, BRWD3, URB1, ZBTB6, RNF169, MAP3K7, SHOC2, AP3B1, TANC2, DDX3X, ECPAS, AGFG1, DENND5A, CSTF2, SMC3, NUP98, TNPO1, SEL1L, FBXO28, SENP1, METTL4, TMED7, IARS1, MTMR2, TFAM,
HEATR1, PLEKHA8, ATR, AP1G1, JAK1, VCPIP1, LTN1, WDR35, LYSMD3, G3BP1, TMX2P1, GEMIN5, ARHGAP32, CDC42BPA, SACS, ZNF800, EFL1, WDR36, PPP2R5E, UBE4A, COG6, VPS13A, RFX7, ZNF281, PCNX4,
RB1CC1, BBS7, CCDC91, ZNF678, BLTP3B, INO80, SASS6, PTPN11, DESI2, EXOC8, DDX21, BOD1L1, RP1-37M3.8, CHIC1, RP11-729L2.2, ZBED6, HDLBP, SHLD2, IPO7, PANK3, DIP2B, LRRC40, AZIN1, WDFY3, APPL1,
DNAJB14, POLR2M, NUP133, STAM2, PTPDC1, TMEM131, ATP13A3, SEC24B, PTBP3, COPB1, VPS35, TLK2, ATF6, MYNN, ASPH, RC3H2, AGPS, ZNF510, THOC2, RTTN, SLC38A1, ERCC6L2, RP11-529K1.3, TRIP12, ZSCAN20,
FNDC3B, SECISBP2L, RP11-244H3.4, ASXL1, BMI1, SLK, PHF3, TENT2, CWC22, IPO11, UBA6, ZNF217, RFX3, CCSER2, INVS, PIKFYVE, EXOC5, RSPRY1, EIF3A, MYO1E, PDCD6IP, UGCG, SMARCA5, DYRK1A, ITCH,
ERGIC2, UBE3C, CACUL1, KIF5B, FAM114A2, MPDZ, PIGN, ITGB1, MBNL2, ZNF41, RBM12, SINHCAF, SMARCC1, PRPF40A, USP34, ZNF697, FNIP1, WAC, MTOR, LRP6, NOL8, LUZP1, TRIP11, LPP, AREL1,
GTF3C3, CTD-2583A14.10, LMBRD2, LARP1B, CSNK2A1, EVC2, FBXW11, SLC39A9, CMTR2, ARPP19, UTP20, SEC24A, OSBPL8, SWT1, REEP3, MAP3K4, RP11-493E3.1, ASAP1, TNKS, SF3B1, NRIP1, BBS10, GUF1, PHIP, CNOT1,
FRYL, HECTD2, AFTPH, MON2, LIG4, NPC1, BLZF1, NOC3L, LHFPL2, YEATS2, ZBED4, BBX, RP11-567O18.1, ZXDB, FOXJ3, DCTN4, XPOT, STX17, ZFC3H1, MFAP3, PARD3, RBM12B, SRFBP1, RP11-75A9.3, SEC23B
